GO term: negative regulation of intrinsic apoptotic signaling pathway in response to DNA damage
Species: Macaca mulatta
Database: Gene Ontology annotations
Description: Any process that stops, prevents or reduces the frequency, rate or extent of intrinsic apoptotic signaling pathway in response to DNA damage.
Identifier: GO:1902230
Synonyms: down regulation of intrinsic apoptotic signaling pathway in response to DNA damage; down-regulation of intrinsic apoptotic signaling pathway in response to DNA damage; downregulation of intrinsic apoptotic signaling pathway in response to DNA damage
Parent terms: is a regulation of intrinsic apoptotic signaling pathway in response to DNA damage; is a negative regulation of intrinsic apoptotic signaling pathway
Regulates: negatively regulates intrinsic apoptotic signaling pathway in response to DNA damage
Child terms with annotated genes: negative regulation of intrinsic apoptotic signaling pathway in response to DNA damage by p53 class mediator (12)
Aspect: biological process
Evidence codes: IEA electronic annotation

Genes annotated directly: involved in, IEA (10):
TMEM161A, BCL2L1, SNAI1, CLU, SNAI2, ACKR3, CDKN2D, DDIAS, TRIM32, CCAR2

Further genes annotated to more specific terms (12):
SIRT1 AK6 TAF9 CD74 BCL2L12 CD44 ZNF385A MARCHF7 TAF9B ATAD5 KDM1A TRIAP1
